U2 snRNP
Rattus norvegicus, Gene Ontology annotations

A ribonucleoprotein complex that contains small nuclear RNA U2, a heptameric ring of Sm proteins, as well as several proteins that are unique to the U2 snRNP, most of which remain associated with the U2 snRNA both while the U2 snRNP is free or assembled into a series of spliceosomal complexes.

Identifier: GO:0005686
Synonyms: snRNP U2
Parent terms: is a spliceosomal snRNP complex
Aspect: cellular component
Evidence codes: IBA biological aspect of ancestor; IDA direct assay; IEA electronic annotation; ISO sequence orthology; ISS sequence or structural similarity

Genes annotated directly (13):
- Snrpb2 (small nuclear ribonucleoprotein polypeptide B2): part of, ISO
- Sf3a1 (splicing factor 3A subunit 1): part of, IBA; IEA; ISO
- Phf5a (PHD finger protein 5A): part of, ISS; IBA; ISO
- U2surp (U2 snRNP-associated SURP domain containing): part of, IEA; ISO
- Snrpn (small nuclear ribonucleoprotein polypeptide N): part of, IDA PMID:8371979; IBA; IEA
- Snrpa1 (small nuclear ribonucleoprotein polypeptide A'): part of, IBA; ISO
- LOC120098617 (small nuclear ribonucleoprotein E-like): part of, IBA; IEA
- Sf3b5 (splicing factor 3b, subunit 5): part of, IBA; IEA
- Sf3a2 (splicing factor 3A subunit 2): part of, ISS; IBA; IEA; ISO
- Sf3b1 (splicing factor 3b, subunit 1): part of, IBA; IEA; ISO
- ENSRNOG00000063412: part of, IBA; IEA
- Snrpb (small nuclear ribonucleoprotein polypeptides B and B1): part of, IDA PMID:8371979; IBA; IEA
- Sf3a3 (splicing factor 3a, subunit 3): part of, ISO

Genes annotated directly: part of, IBA (9):
LOC120100604, Snrpd2, Snrpd3l1, Rbmx2, Htatsf1, Snrpgl1, Snrpg, Sf3b4, Sf3b3

Genes annotated directly: part of, IEA (55):
LOC120102753, LOC120094956, LOC120097267, LOC120094959, LOC120094958, LOC120102750, LOC120102106, LOC120098024, LOC120095476, LOC120095545, LOC120096842, LOC120096083, LOC120100289, Snrpe, LOC120094026, U2l1, LOC120097991, LOC120095480, LOC120102100, LOC120093465, LOC120099513, LOC120102107, LOC120099075, U2l3, LOC120096844,
LOC120095478, LOC120097607, LOC120094957, LOC120094493, LOC120097284, U2l6, Rnu2-64, LOC120099032, LOC120098018, LOC120095487, LOC120095479, LOC120102751, LOC120103289, LOC120095477, Rnu2-63, LOC120095481, LOC120102752, LOC120096403, LOC120099533, U2l7, LOC120099529, LOC120094955, LOC120094516, U2, Snrpepl2,
LOC120100443, LOC120097285, LOC120101398, Rnu2-62, LOC120098415
